Organism: Homo sapiens
Source: Harmonizome dataset HMDB Metabolites of Enzymes
Set type: metabolite
Association: protein-metabolite associations by manual literature curation
Measurement: association by literature curation

Genes (34):
APOA1, APOA4, APOA5, APOB, APOC3, APOE, CD36, CEL, CES1, CETP, CPT1A, CPT1B, CPT2, DGAT1, DGAT2, LIPA, LIPC, LIPE, LIPF, LIPG, LPL, MGLL, MOGAT1, MOGAT2, MOGAT3,
MTTP, P4HB, PLB1, PNLIP, PNLIPRP1, PNLIPRP2, PNPLA3, PNPLA4, SLC27A1

Gene set: TG(14:1(9Z)/20:4(8Z,11Z,14Z,17Z)/18:2(9Z,12Z))
Link: http://www.hmdb.ca/metabolites/HMDB48307
